# congenital myopathy 2C

Organism: Saccharomyces cerevisiae S288C
Source: Alliance of Genome Resources disease annotations
Evidence codes: IEA electronic annotation

A congenital myopathy that is characterized by severe congenital weakness usually resulting in death from respiratory failure in the first year or so of life and that has material basis in heterozygous mutation in the ACTA1 gene on chromosome 1q42. Heterozygous mutation in the ACTA1 gene can also cause autosomal dominant typical congenital myopathy-2A (CMYP2A). Biallelic mutation in the ACTA1 gene causes autosomal recessive severe infantile congenital myopathy-2B (CMYP2B).

Associated genes (1):
- ACT1 (actin): implicated via orthology, IEA based on ACTA1 (Hsa)

Identifier: DOID:0081340
Synonyms: autosomal dominant severe infantile congenital myopathy 2C; CMYO2C; CMYP2C
Parent terms: is a autosomal dominant disease; is a congenital myopathy
